Disease: hypomyelinating leukodystrophy
Species: Xenopus laevis
Database: Alliance of Genome Resources disease annotations
Description: A leukodystrophy characterized by improper formation of the myelin sheath in the central nervous system resulting in T2 hyperintensity and variable T1 signal on magnetic resonance imaging.
Identifier: DOID:0060786
Synonyms: HLD
Parent terms: is a leukodystrophy; is a Hereditary Central Nervous System Demyelinating Diseases
Child terms with annotated genes: hypomyelinating leukodystrophy 2 (2); hypomyelinating leukodystrophy 4 (2); hypomyelinating leukodystrophy 3 (2); hypomyelinating leukodystrophy 9 (1); hypomyelinating leukodystrophy 11 (1); hypomyelinating leukodystrophy 5 (2); hypomyelinating leukodystrophy 7 (1); hypomyelinating leukodystrophy 13 (1); hypomyelinating leukodystrophy 12 (2); hypomyelinating leukodystrophy 8 (1); hypomyelinating leukodystrophy 6 (2); hypomyelinating leukodystrophy 23 (2); hypomyelinating leukodystrophy 15 (2); hypomyelinating leukodystrophy 18 (2); hypomyelinating leukodystrophy 19 (2); hypomyelinating leukodystrophy 25 (2); hypomyelinating leukodystrophy 22 (2); hypomyelinating leukodystrophy 26 (2); hypomyelinating leukodystrophy 17 (2); hypomyelinating leukodystrophy 16 (2); hypomyelinating leukodystrophy 24 (2); hypomyelinating leukodystrophy 21 (1); hypomyelinating leukodystrophy 14 (2); hypomyelinating leukodystrophy 20 (2); Pelizaeus-Merzbacher disease (2)
Evidence codes: IEA electronic annotation

Associated genes (3):
- polr1a.L (polymerase (RNA) I polypeptide A L homeolog): implicated via orthology, IEA based on POLR1A (Hsa)
- mal.S (mal, T cell differentiation protein S homeolog): implicated via orthology, IEA based on MAL (Hsa)
- mal.L (mal, T cell differentiation protein L homeolog): implicated via orthology, IEA based on MAL (Hsa)

Further genes annotated to more specific terms (44):
- aimp1.L (aminoacyl tRNA synthetase complex-interacting multifunctional protein 1 L homeolog)
- aimp1.S (aminoacyl tRNA synthetase complex-interacting multifunctional protein 1 S homeolog)
- aimp2.L (aminoacyl tRNA synthetase complex-interacting multifunctional protein 2 L homeolog)
- aimp2.S (aminoacyl tRNA synthetase complex-interacting multifunctional protein 2 S homeolog)
- atp11a.L (ATPase, class VI, type 11A L homeolog)
- atp11a.S (ATPase, class VI, type 11A S homeolog)
- cldn11.L (claudin 11 (oligodendrocyte transmembrane protein) L homeolog)
- cldn11.S (claudin 11 (oligodendrocyte transmembrane protein) S homeolog)
- cnp.L (2',3'-cyclic nucleotide 3' phosphodiesterase L homeolog)
- cnp.S (2',3'-cyclic nucleotide 3' phosphodiesterase S homeolog)
- degs1.L (delta(4)-desaturase, sphingolipid 1 L homeolog)
- degs1.S (delta(4)-desaturase, sphingolipid 1 S homeolog)
- eprs1.L (glutamyl-prolyl-tRNA synthetase 1 L homeolog)
- eprs1.S (glutamyl-prolyl-tRNA synthetase 1 S homeolog)
- gjc2.L (gap junction protein gamma 2 L homeolog)
- gjc2.S (gap junction protein gamma 2 S homeolog)
- hikeshi.L (heat shock protein nuclear import factor hikeshi L homeolog)
- hspd1.L (heat shock protein family D (Hsp60) member 1 L homeolog)
- hspd1.S (heat shock protein family D (Hsp60) member 1 S homeolog)
- hycc1.L (hyccin PI4KA lipid kinase complex subunit 1 L homeolog)
- hycc1.S (hyccin PI4KA lipid kinase complex subunit 1 S homeolog)
- plp1.L (proteolipid protein 1 L homeolog)
- plp1.S (proteolipid protein 1 S homeolog)
- polr1c.L (RNA polymerase I and III subunit C L homeolog)
- polr3a.L (polymerase (RNA) III (DNA directed) polypeptide A, 155kDa L homeolog)
- polr3b.S (polymerase (RNA) III (DNA directed) polypeptide B S homeolog)
- polr3k.S (polymerase (RNA) III (DNA directed) polypeptide K, 12.3 kDa S homeolog)
- rars1.S (arginyl-tRNA synthetase 1 S homeolog)
- rnf220.L (ring finger protein 220, gene 1 L homeolog)
- rnf220.S (ring finger protein 220, gene 1 S homeolog)
- slc35b2.L (solute carrier family 35 member B2 L homolog)
- slc35b2.S (solute carrier family 35 member B2 S homolog)
- tmem106b.L (transmembrane protein 106B L homeolog)
- tmem106b.S (transmembrane protein 106B S homeolog)
- tmem163.L (transmembrane protein 163 L homeolog)
- tmem163.S (transmembrane protein 163 S homeolog)
- tmem63a.L (transmembrane protein 63A L homeolog)
- tmem63a.S (transmembrane protein 63A S homeolog)
- tubb4a.L (tubulin beta 4A class IVa L homeolog)
- tubb4a.S (tubulin beta 4A class IVa S homeolog)
- ufm1.L (ubiquitin-fold modifier 1 L homeolog)
- ufm1.S (ubiquitin-fold modifier 1 S homeolog)
- vps11.L (VPS11, CORVET/HOPS core subunit L homeolog)
- vps11.S (VPS11, CORVET/HOPS core subunit S homeolog)
